SUMATRIPTAN SUCCINATE
Homo sapiens, DSigDB

Evidence: approved drug, PubChem bioassay activity

Targets (3):
- HTR1B (5-hydroxytryptamine receptor 1B)
- HTR1D (5-hydroxytryptamine receptor 1D)
- TDP1 (tyrosyl-DNA phosphodiesterase 1): Potency 4.6109 uM; Potency 5.8048 uM
